# Wnt signalosome assembly

Organism: Macaca mulatta
Source: Gene Ontology annotations
Aspect: biological process
Evidence codes: IEA electronic annotation

The aggregation, arrangement and bonding together of a set of components to form a Wnt signalosome.

Genes annotated directly (1):
- LRRK2 (leucine rich repeat kinase 2): involved in, IEA

Identifier: GO:1904887
Synonyms: LRP5/6 signalosome assembly; LRP5/6 signalosome formation; Wnt signalosome complex assembly; Wnt signalosome complex formation; Wnt signalosome formation; Wnt-LRP5/6 signalosome assembly
Parent terms: is a protein-containing complex assembly
